Insm1 (insulinoma-associated 1) (part 1 of 2)
Mus musculus, TFLink, small- and large-scale evidence

Targets (5027):
Wdr24, Wipf1, Sepsecs, Arl2bp, Stum, Gse1, Slc37a4, Mpo, Hapln4, Cerkl, Smyd4, Kat6a, Btbd10, St14, Rtf1, Atrx, Mapre2, Ints5, Entpd8, Atr, Endov, Dhx16, Tmem163, Carnmt1, Adprs,
Rrp1b, Rps10, Plec, Snd1, Trp53inp2, Zfp449, Dcun1d1, Taco1, Rab13, Aurkaip1, Wrap53, Ttc28, Nme4, Pfdn2, Usp39, Polr3g, Tmem71, Kit, Snrnp200, Ube2r2, Tubb2a, Rtl9, Ubxn1, Srl, Mmgt1,
Zfp26, Depdc7, Cideb, Eif3i, Srgap1, Spef1l, Mroh7, Nup188, Rubcn, Stoml2, Cplx2, Rbm34, Ankrd44, Xpo5, Syncrip, Ndufb9, Nt5m, Tdp1, Gm10644, Babam1, Cyria, Ifi35, Psmb3, Utp20, Sspn,
Pacs2, Adprhl1, Hprt1, Zkscan16, Mei4, Chordc1, Zcchc14, Tatdn3, Pafah2, Csrp1, Scg2, Ikbkb, Plekhh3, Rnf215, Abca8b, Tmem40, Grik4, Irag1, Smagp, Pdk1, Cdk15, Abca5, Gpatch2l, Sema3c, Socs3,
Dhx35, Ezh1, Prlr, Otop3, Eps15l1, Ttll7, Fam221b, B3gnt9, Vwf, Bspry, Grhl3, Tmem185b, Atp7b, Wdr35, Slc5a6, Peds1, Gm10840, Top1, Eif2b3, Lasp1, Arhgap20, Fam3a, Uvssa, Gm11175, Srp14,
Repin1, Islr2, Mrpl39, Arhgap33, Cfap54, Rnf6, Tgfb1i1, Heca, Dcaf12l1, Hnrnpul1, Bbs4, Tmem184c, Ndufa11, Cnpy2, Fkbp2, Tmed7, Focad, Esrrg, Phf21a, Upp1, Mov10, Rasa3, Scyl2, Rab3c, Ttl,
Lima1, Zbtb49, Tmem33, Pfkfb3, Kpna4, Sgcz, Ppig, Tmem14c, Wdcp, Fgf9, Wipf2, Bod1l, Eif2ak1, A430033K04Rik, Ep300, Zim1, Wdr45b, Lypla1, Gne, Antkmt, Glce, Cenpk, Micos10, Gm12258, Retreg2,
Slx1b, Metap1, Ano10, H2bc4, Mt1, Gm3468, Fam32a, Aldh4a1, Eral1, Mdp1, Fam20a, Ppfibp1, Gbf1, Gabpb2, Uck2, Ndufs2, Trim14, Cit, Pgap3, Polr3a, Osbp, Ttc9b, Rpa1, Rnasek, Fchsd1,
Sdhaf3, Utp25, Flna, Krt8, Nol4, Irak4, Gbp5, Prdm9, Dcakd, Tmed9, Dyrk1a, Vps26c, Fam229b, Satb2, Ndufaf3, Il4i1, Cse1l, Hddc3, Ankrd40, Fndc4, Tcn2, Kif18a, Brd10, Tubg1, Tbc1d7,
Ice1, Cox6c, Trub2, Kansl2, Eif1, Parp11, Pard6a, Banf1, Anapc2, Il17rc, Gli1, Zfp574, Ghr, Ift20, Sgk3, Dock7, Art3, Tox4, Rufy2, Snhg16, Rpl35, Drc8, Plekhg1, Zbtb22, Ccdc73,
Cops6, Aar2, Uqcrc1, Eeig2, Tyw1, Haus2, Tcp11, Sart1, Fbxw17, Srrm2, Akap10, Ythdf1, Bmf, Mettl18, Krr1, Mob1b, Sart3, Ankzf1, Smyd3, Cfap61, Angpt1, Zc3h7a, Dst, Sh3bp4, Cep295nl,
Arl6ip6, Ap5m1, Asxl3, Nfatc2ip, Nudt9, Eif1b, Lrrc66, Ube2e2, Jmjd7, Zfp661, Atp6v0d1, Cwc27, Nbdy, Swi5, Ric3, G2e3, Sec63, Kdm5a, Enkd1, Prrc2a, Apool, Eif4e2, Tmem38a, Gpr19, Psmc6,
Ica1l, BC025920, Crhr1, Arfgap2, Rffl, Zyg11b, Gfod2, Gm7276, Fosl1, Snx17, Ginm1, Mrpl21, Txndc15, Zfp786, Pcm1, Fam135a, Sval2, H3c2, Gm10642, Clec4g, Itgbl1, Tomt, Yy1, Gmfb, Frs3,
Tmem267, Hhat, Peg3, Wls, Nudt6, Chmp6, Dpp4, Ypel4, Pld3, Rsl1, Aak1, Ogfod2, Trpm5, Cables2, Dmac2l, Ruvbl1, Zfp90, Kat14, Prnp, Ppp1r9a, Rai2, Gpatch11, Pusl1, Bak1, Lurap1,
Phf14, Upb1, Fbxl12, Tmem102, Echdc1, Mad2l1, Slc25a40, Ovol2, Ccdc86, Mgme1, Zfp493, Sumo3, Nol3, Hps3, Sec61g, Nxt1, Cacnb1, Adck1, Tirap, Zcrb1, Rab27b, Carmil3, Zfpm1, Bop1, Sema3b,
Sec24b, Ppm1d, Rps23rg1, Npl, Trpa1, Mrpl38, Entpd6, Atf6, Pkib, B4galt5, Supt3, Asph, Ndufv1, Eri3, Gtf3c5, Mvd, Mccc1, Baiap2, Prkcg, Rnf152, Ypel5, Meis3, Coro7, Ugdh, Mapk8ip2,
Afg1l, Ablim3, Gm20503, Camk2d, Il20ra, Pvr, Mrps6, Gm19684, Pde5a, Kcnmb4, Cep55, Fbxo46, Ssu72, Nf2, Jak1, Antxr2, Smim10l1, Dbr1, Pyroxd1, Tshz2, Fbxo21, Stxbp2, Sema4d, Gla, Vrk1,
Adipor1, Krtap24-1, Acat2, Nbeal2, Slc25a15, Samhd1, Iqub, Zfp553, Zscan26, Rita1, Mitf, Mbd3, Kansl1, Emc2, Wdr3, Synj2, Tanc1, Mcrs1, Ptpn11, Dctn6, Hdgf, Kdm2b, Rps18, Chtop, Tcaf1,
Zeb1, Abi2, Mrpl2, Rprd1b, Rpl26, Tcp1, Mtif2, Gzmk, Casc3, Psmd9, Tnks, Atxn3, Ntrk1, Shisa7, Poli, Fkbp7, Atp6v0a4, Gpaa1, Elovl4, Disp1, Tff3, Tmem263, Nln, Hdhd5, Cops7b,
Mmut, Hnrnph2, Zfp879, Zmym1, Tgds, Clasrp, Reep2, Ppm1f, Sec24c, Plp2, Rnf169, Inpp4b, Khnyn, Vegfa, Atg101, Vps33b, Spdya, Slc30a8, Mpp2, Taf4, Rrn3, Fggy, Soat1, Sema6a, Slc52a2,
Ect2l, Nmbr, Katnal1, Lonp1, Ccdc82, Grn, Tubb5, Shmt2, Rpl38, Ankrd26, Ptrh1, Smad5, Tcf4, Map7, Mrpl22, Raly, Cfap52, Fam151b, Rcan2, Xrcc5, Nova2, Chchd1, Sec24a, Atp1b2, Sema3g,
Slc22a17, Scaf1, Rpgr, Ptprt, BC034090, Grhpr, Scap, Mon1b, Irgm1, Kyat1, Gnl2, Hps4, Rpap3, Fkbp4, Rorc, Acot11, Tsn, Amdhd1, Frg1, Mpnd, Atg12, Surf4, Nphp1, Sp3, Csrnp2,
Cldnd1, Dync1li1, Gpr137, Gan, Fbxo11, Prickle1, Stimate, Tor1a, Ash2l, Ripk4, Faap20, Tmem220, Nampt, Atp6v0c, Eif2s3x, Paxbp1, Lifr, Gm28042, Celf3, Lrriq3, Sema3a, Hyal1, Hipk1, Znhit6, Gpatch4,
Gpbp1, Dph5, Rcbtb2, Cul3, Tbx3, Wdr73, Hyal3, Pfdn5, Agbl2, Fmo6, Bzw1, L2hgdh, Atp11c, Itga8, Rala, Apba2, Nde1, Map3k6, Sec11c, Ppm1g, Pmepa1, Tmc8, Bid, Ddx56, Atox1,
Heatr1, Gprasp1, Cep350, Mybpc1, Msl2, Camk4, Rimkla, Myl6b, Rpl21, Dbndd2, Sap30bp, Slc22a29, Tbc1d9b, Eif2b1, Cbx1, Vta1, Fhl1, Nup35, Cd59a, Mrps12, Frat2, Arhgef2, Calm3, Mlkl, Atosa,
Gm20518, Flot1, Cenpi, Wnt5a, Cenpt, Lmtk3, Crtc2, Pafah1b2, Mkrn2, Carmil1, Rpl27, Slf1, Hsp90b1, Ttc17, Zfp827, Terb1, Serp1, Aif1l, Cntn4, Meltf, Fh1, Mettl16, Dock3, Pwwp3b, Gap43,
Rnf145, Dnhd1, Pkia, Mgmt, Ablim1, Grik5, Prkab1, Retreg3, Kcnj4, Map4k4, Zfp709, Zfp345, Snapin, Ndufb7, Rrp36, Hnrnpl, Arhgef10l, Lrp12, Taf5, Sult1b1, Wasl, Mgat1, Dnaaf10, Chaf1b, Sec61a2,
Zscan12, Nacc1, Atp10d, Inip, Fkbpl, Slc16a6, Rell1, Ywhaz, Kcnip4, Gpr108, Uck1, Prkcq, Polr2d, Gars1, Ctdsp2, Ssbp3, Hdhd2, Pnpla2, Zfp384, Nkrf, Get4, Edc3, Bhlhb9, Usp38, Ptpn7,
Slc39a9, Nudt7, 4930555F03Rik, Nub1, Chst10, Dis3, Snurf, Rab3ip, Srp9, Fkbp8, Fbrsl1, Pcmt1, Dnmt3b, Cox4i1, Bcar1, Cngb3, Hycc2, Erfe, Mrps15, Txlna, Orc4, Slc10a4-ps, Dhdh, Map6, Liat1,
Ptma, Tgs1, Actr6, Spns2, Mettl3, Rnf2, Gm1604b, Prmt7, Pithd1, Lsm3, D7Ertd443e, Btbd6, Msx1, Mcat, Kbtbd8, Ptrh2, Polr2k, Mrpl42, Acbd4, Spata20, Glp1r, Irgq, Cbx5, Rps6kb2, Rab5c,
Lrrtm3, Lsamp, Golga1, Pbx3, Ttyh1, Sympk, Gpr156, Fcsk, P2ry12, Rhpn2, Ptges, Eif3h, Aicda, Trabd, Ccdc160, Eif5a, C2cd2, Irf7, Spast, Aatf, Uqcc5, Pdzd9, Ifngr1, Atp7a, Smim26,
Slc2a5, Zpr1, Purb, Pdlim5, Ehd2, Ino80e, Galnt9, Tnfrsf11b, Commd8, Nppc, Gatd1, Smim8, Commd4, Plppr1, Mfap3l, Zfp35, Pcsk1n, Zbtb38, Lins1, Alkbh8, Pcx, Pcyox1l, Gpc1, Pan3, Gypa,
Isoc2a, Pcdha9, Nup42, Slc25a38, Gm9936, Mrpl54, Mtx3, Xpot, Rae1, Ccdc185, Shkbp1, Slc5a3, Arpc2, Alg3, Golga3, Ptpra, Negr1, Gorasp2, Dhx34, Dus2, Sirt4, Ctr9, Ikzf5, Dnajc27, Mob2,
Ube3a, Gm4791, Il12b, Cggbp1, Odr4, Zscan21, Wars1, Syngap1, Lysmd3, Slc35b2, Cpsf4, Setdb2, Ndufaf1, Exoc5, Ccdc174, Dnal4, St6galnac6, Evi5, Dhx40, Ctu2, Ldlrap1, Cpb1, Thada, Setd5, Pebp1,
Misfa, Clk3, Klhl10, Irak2, Garem2, Cox19, Myh11, Txnrd1, Med1, Nup85, Tma16, Mterf1b, Angel1, Dock10, Prmt3, Epdr1, Hipk4, Isg20l2, Pgam1, Pik3ip1, Gata4, Mbd5, Zfp523, Minpp1, Tle6,
Zfp459, Kl, Septin9, Cryz, Ifngr2, Grid2ip, Cpne3, Edrf1, Lyar, Tube1, Uxt, Mt2, Map1lc3b, Mfap1a, Prpf8, Plk2, Tmcc1, Rpl10, Ppm1b, Cobl, Pde4a, Kif11, Tesk1, Med11, Rps3a1,
Gys1, Med31, Il27, Sik3, Tmem144, Zfand5, Ankef1, Itgb4, Arhgef15, Rhou, Rgs16, Tmc7, Ndufb8, Pnpla8, Msh4, Mcm4, Amotl2, Efnb1, Slc13a4, Mtor, Cntd1, Gm27021, Ercc6, Sipa1l3, Serpina1e,
Tbc1d1, Tmem18, Ksr2, Gtf2h4, Trex1, Ppp1r15a, Atad5, Pik3cd, Dpm3, Arhgap1, Xkr8, Pacsin1, Gipc2, Tubgcp3, Tmem260, R3hdm4, Mpv17l, Rexo1, Rtbdn, Cebpzos, Marchf4, Pfdn4, Mia2, Snrpb, Rheb,
Grm2, Dnajc16, Rflna, Acadsb, Ccdc85b, Sall2, Tmem258, Zfyve27, Cog1, Slc14a1, Glrb, Abl1, Xpc, Cdk12, Prnd, Gtf2ird2, Gm10961, Pik3c3, Slc46a3, Ngdn, Slc39a3, Orc5, Ulk1, Slc9a7, Acer3,
Msl1, Pard3, Hebp2, Tbc1d25, Fnip2, Ccdc177, Iqsec1, Alg13, Ankrd9, Celf5, Rasl2-9, Hnrnpu, Slc33a1, Gmip, Ube2s, Nxf1, Drg2, Zfp874b, Ugp2, Ostm1, Zfp62, Brwd3, Mff, Bdh2, Hspa13,
Phkg2, Kif21b, Stx3, Zfp617, Wdr33, Kmt2a, Pak5, Agap2, Mertk, Slc12a7, Anxa6, Gna14, Gng7, Mrps16, Slc25a53, Prss23, Hbp1, Mcmbp, Vma12, Garin5a, Chic1, Ltbp2, Zfp972, Cd63, Sh3bgrl2,
Itpripl1, Ttc27, Abcc8, Slc2a4, Brf2, Exph5, Taf10, Fbl, Snrnp27, Rrbp1, Cnnm4, Asf1b, Larp4b, Utp11, Slc25a5, Ccdc138, Chn1, Arf3, Xrcc6, Zfp473, Hsf4, Snrpd3, Rab5b, Leng8, Zfp11,
Rraga, Ccdc13, Mthfsd, G3bp2, Gsk3a, Zfp1006, Lrrc17, Mettl15, Tmed4, Carf, Ddr1, Armcx1, Cox18, Msantd1, Pou4f1, Trnau1ap, Dnajb6, Sgo2, Hsd3b7, Fgl2, Becn1, Gnpda2, Zmpste24, Zhx2, Jmjd8,
Uba2, Gmeb2, 4931422A03Rik, Casq2, C1d, Vav3, Tmem9, Cebpa, Klhdc8b, Pih1d2, Wif1, Gspt1, Acaca, Efhd2, Lrp6, C8g, Hopx, Zfp655, Ninj2, Ints14, Cfap126, Ing2, Oxld1, Tbc1d16, Aff1,
Uimc1, Aox1, Ccdc116, Noc3l, Rft1, Pex11b, Lamtor4, Fchsd2, Kidins220, Rpp25l, Ptpn12, Rplp0, Cby1, Smap2, Zfp994, Vasp, Mcee, Tma7, Pmm1, Klhl22, Cwf19l2, Tap2, Asic1, Atn1, Pate2,
Syp, Dnajc24, Cyp27a1, Pdcl, Bacc1, Rrp7a, Vldlr, Nfu1, Ttyh2, Ercc3, Ddit4, Trim2, Cspp1, Cln6, Zscan22, 4930519G04Rik, Rhd, Tefm, Dclre1a, Zfp566, Timm50, Tk2, Fam168b, Nphp4, Hccs,
Gm17087, Vopp1, Gm28047, Rora, Tor3a, Bmi1, Cops9, Hsp90aa1, Agap1, Camk1, Arfgef3, Ubc, Med18, Msl3l2, Dpcd, Usp28, Kcnh4, Ppp1r14a, Uchl1, Mettl25b, Sfswap, Pabpc1, Rai1, Mcoln1, Serhl,
Fam98b, Cfap65, Plscr3, Hydin, Phax, Ppp2r2c, Hgd, Ephb1, Pts, Cep68, Drc2, Serping1, Taf5l, Idh1, Mogat1, Xrn2, Ece2, Plaat3, Hadh, Rhcg, Tmem234, Tshr, Setd6, H6pd, Rreb1,
Mlec, Scnm1, Arl1, Rsbn1, Ermp1, Polq, Haus3, Tmem50a, Nxn, Acap3, Ddx23, Ms4a19, Steap1, Fkbp3, Rnaseh1, Gpr179, Marchf8, Chfr, Tmbim4, Zfhx4, Traf3ip2, Sesn1, Sgk1, Scn8a, Fam221a,
Prickle4, 9130230L23Rik, Stag2, Skic2, Supv3l1, Ppp1r11, Glb1l2, Sgk2, Plekha1, Slc30a7, Uros, Tspo, Exosc7, Psmd14, Slc10a3, Tcaf2, Extl2, Sik2, Usp22, Gtf2i, Rusc1, Trp53rkb, Spaca6, Atp1a1, Inhca,
Septin6, Tollip, Otub2, Ankrd6, Tenm4, Mblac2, Asb7, Map4k3, Cox14, Snrnp70, Fbxl22, Cth, Tmem140, Pcdha2, Nipbl, Rhebl1, Plcxd3, Creld1, Gpr157, Zbtb20, Zfp119a, Pdia6, Ipo13, Lrrc4c, Chpf2,
Pccb, Mpz, Pak2, Rabac1, Trdmt1, Epg5, Gm10428, Aire, Zfp207, Pcbp4, Gatd3a, Spsb1, Csmd3, Rchy1, Rpl22, Sys1, Arhgef18, Zfp68, Lmbr1, Epb41l2, Nkapl, Cep170, Tsc2, Safb, Cpne8,
Rassf5, Fos, Zbtb7b, Arid3a, Adam15, Pcdha10, Zfp558, Hbegf, Ddx52, Ephx4, Sstr5, Ccdc162, Apba3, Nipal1, Ndufaf4, Gba1, Cpne4, Osgin2, Dsc2, Stmn1, Cox17, Ubr5, Hexim1, Pigz, Midn,
Lgals2, Gm9978, Ahi1, Aaas, Gk5, Rbbp5, Osbpl5, Mrpl20, Rps23, Rc3h2, Ppfia4, Ccne1, BC049762, St7, Ttll1, Rfx6, Mcts1, Mrm2, Vps33a, Eloc, Ywhah, Uqcrc2, Clp1, Vps51, Klhl1,
Nadk2, Dhx30, Id2, Rufy4, Samd14, Caprin1, Zyg11a, Oas1e, C1ql4, Brpf3, Stxbp6, Trp53i11, Dzip1l, Scn3a, Ppp1r7, Fam227a, Tns3, Rmc1, Ubxn10, Sumf2, Racgap1, Nagpa, Il18r1, Cuedc2, Rhoc,
Retsat, Gtf2b, Tm2d1, Tfcp2l1, Tgfb3, Tada2a, Apbb1, Synpo2, Zc3hc1, Phospho2, Kdm1a, Coro2a, Jam3, Ano3, Phb1, Igsf5, Pdap1, Sbf1, Exoc2, Timm10b, Aifm2, Clybl, Ptcd1, Lhx1, Mapk10,
Mlf1, Mrps31, Zfp367, Dohh, Tm7sf2, Stard3, Cox10, Nfyb, Ddx3x, Rnf181, Nkapd1, Nsa2, Clstn3, Gnpat, Elp2, Celf6, Psmd2, Zfp536, Baz2b, Ido2, Slc25a29, Sec16a, Pcdha3, Nuak2, Aldh1b1,
Nop10, Mt3, Snx2, Tmcc3, Agrp, Vps4b, Cep97, Zfp935, Tedc1, Urb2, Hook2, Selenoo, Chchd2, Arfgef1, Syngr3, Pltp, Parpbp, Srrd, Lmo2, Jakmip1, Tmem68, Eef1akmt2, Optn, Arl6ip4, Mcm2,
Zfp316, Serpinb9, Esf1, Senp5, Psmb1, 2610008E11Rik, Fam110a, Mycl, Naa80, Snca, 2210016L21Rik, Tmem167b, Ccdc83, Ccin, Loxl3, Zdhhc2, Nat2, Asgr1, Lyrm7, Ift74, Tomm20, Mtmr1, Ppa1, Pop4, Prpf39,
Sat1, Fgfrl1, Rpia, Morc4, A830005F24Rik, Vwa5a, Plch1, Aqp3, Hnrnpa2b1, Acbd3, Anks6, Klhl24, Fam161b, Ank3, Vps41, Rnf38, Pigc, Hmgcl, Smad1, Rubcnl, Zer1, Adh6b, Ipo11, Prkra, Lrrc36,
St6galnac5, Tnfaip8l2, Trav6n-6, Irf9, Map4, Celsr3, Pdzk1ip1, Tcam1, Ints12, Stard4, Esr2, Tubgcp5, Heatr5b, Gramd4, Pacrgl, C4bp, Abhd17c, Ifi27, Ttc5, Khk, Fcf1, Ccdc92, Zfp280d, Slc39a10, Pip4k2a,
Mepce, Mecr, Slc2a13, Akap1, Tyw3, Dtx2, Abce1, Ndufs5, Wdr83, Plk5, Itga2b, Tmem164, Tmem9b, Scarb2, Gpc2, Rnf10, Chchd5, Rad23a, A730015C16Rik, Atp2c2, Pot1a, Mef2d, Nf1, Plcxd2, Cox5a,
Cbl, Cadm2, Rab8b, Hmgn1, Bcor, Ube2g2, Traf5, Mettl2, Dnajc5, Urod, Gpr107, Ndst4, Dtymk, Mier3, Hoxc5, Timm23, Tmem132b, Agtpbp1, Ncln, Gins3, Timm44, Cbln2, Fbxl9, Ccdc17, Slc23a2,
Dusp18, Fastkd2, Ddx3y, Impa2, Ttpal, Hpcal4, Kat8, Zbtb14, Oxr1, Ccny, Fuca1, Serpina1d, Nkpd1, Tnk2, Asb6, Coq4, Selenov, Rrp15, Slc38a7, Slc38a10, Adat1, Man2b2, Mpzl1, Prep, Ccdc25,
Bcl2l14, Dennd4a, Mtx1, Wdfy1, Mdh2, Adgrb3, Cxcl16, Ogt, Dgkb, Blvra, Zfp719, Pten, Ybx3, Tcea2, Ddah2, Fastk, Prame62, Tm2d3, Trmt11, Nckap5, Zkscan6, Svop, Adpgk, Prps2, Rfwd3,
Cox7a2, S100a1, Ip6k1, Ndufa6, Eif5a2, Tnfaip2, Gtse1, Heatr3, Asl, Cntfr, Prdx6, Trappc8, Tmem132a, Stau1, Kctd19, Tnfrsf21, Cwc15, Oprd1, A130057D12Rik, Vipr1, Erc1, Erh, Nbeal1, Preb, Ap2s1,
Shb, Prkaa1, Rusf1, Daam1, Gm3086, Gmppb, Zcchc8, Cct8, Qsox1, Zfp800, Stkld1, Syt11, Pramel12, Polr2i, Fam167b, Psmd4, Zfp839, Zfp629, Tmem184a, Snap25, Ptges3l, Smim11, Mtarc2, Rtn4ip1, Oat,
Fbln1, Vegfc, Rbm7, Hemk2, Wdr41, Lmna, Zfp551, Zfp512, Atp23, Cbarp, Wnt7a, Ankfy1, Pex5l, Ncstn, Ptpn21, Eif1ad, Ndn, Mtus2, Dnah17, Mapk3, Tbl3, Rbm19, Dot1l, Limd2, Atp9b,
Eif5, Nek7, Mbd6, Park7, Tmem161a, Micu1, Nacc2, Zkscan1, Ccnt1, Anapc11, Nt5c2, Uap1, Ap4e1, Tsc22d3, Pus7, Smyd5, Eepd1, Zfp595, Fance, Gpi1, Jarid2, Pcnx2, Gpr155, Nipal3, Chrdl2,
Gfra1, Xpnpep1, Xxylt1, Cbln3, Rsph4a, Auts2, Mc5r, Syt1, Snrpa1, Uap1l1, Lrrc56, Pole2, Ap1b1, Ubl5, Taz, Kctd17, Cbr1, Snx24, Nrdc, Zfp575, Ddx11, Necab2, Dcaf12, G6pc2, Gm3248,
Med12, Dtx4, Mrpl34, Mrpl9, Ube2q2, Slc25a20, Armc2, Tuba1b, C2cd5, Ostf1, Spmip7, Chst12, Os9, Dnmt3a, Mtmr12, Scamp2, Abca14, Trim24, Herpud2, Mllt1, Pyurf, Clk1, Eaf2, Zkscan3, Tmem231,
Psmg3, Zfp54, Morn1, Tspan7, Susd6, Thoc3, Commd9, Mrps18a, Sbds, Tbl1xr1, Pcdhb8, Apc, Aldoc, Ache, Rpf2, Crybg2, Gucd1, Wipi1, Mtus1, Tspan3, Zbed6, Snta1, Ccni, Tamm41, Eef1e1,
Crip1, Srp19, Jak3, Elapor1, Clspn, H2ac18, Ubl7, Rtl6, Lgals3bp, Copa, Trmt44, Asic5, Nptx2, Mkrn3, Ezh2, Otos, Ralgps2, Vrk3, Exo5, Tuba8, Tnni3, Fbxo7, Sgpp2, Tbcb, Galnt5,
Zcwpw1, Morc3, Uba1, Fan1, Pet100, Atp6ap2, Hsd17b14, Trmt2b, Mterf4, Acer2, Nudt14, Zmat2, Tut7, Prrc2c, Mettl14, Cops3, Tmem154, Sik1, Irak3, Pigl, Zc4h2, Gprc5b, Trappc10, Abraxas1, Ube2j1,
Ncoa6, Pycr2, Aarsd1, Echs1, Defb1, Bcl2l1, Elmod3, Stx16, Trim11, Pbx1, 2010315B03Rik, Pcdha4, Lyzl4, Zfp808, Gm11992, Zcchc18, Tcof1, Gm43720, Oaz1, Zfp521, Wdr90, Nol4l, Spry4, Plekhg2, Hspbap1,
Uqcrq, Zwint, Ern1, Egr4, Rmnd5b, Gtf2ird1, Enah, Ftl1, Trim23, Gltp, Col6a2, Lrrk1, Hadha, Rock1, Zdhhc13, Triobp, Med27, Gramd1b, Hp1bp3, Klhl36, Agpat4, Ttll9, Pim3, Sfpq, Pla2g2c,
Sqor, Gm11042, Mrps27, Eef1akmt4, Epb41l4a, Igfbp4, Lrch4, Sesn2, Slc1a5, Syf2, Mapda, Creld2, Rab11fip3, Hmgn2, Usp53, Iqck, Mtrr, Ssna1, Topbp1, Rgs8, Rbm17, Plgrkt, Prodh2, Tmem168, B3galt4,
Ppargc1b, Arhgap12, Ildr2, Mpzl3, Trim69, Cage1, Svopl, Slc60a1, Homez, Ica1, Polr2m, Ubxn7, Tmem219, Odad4, Nat9, Scaf8, F3, H4c1, Epha8, Tmem120b, Atp8b2, Deptor, Atrip, Cfap299, Cog7,
Fbxo3, Reps1, Acp6, Zbtb26, Ddx55, Armc9, Uqcr11, Sdf4, Rbis, Asb15, Lgmn, E2f6, Mrps17, Psmd3, Slc35e3, Wdsub1, Cbfb, Cdc20, Prdm2, Pogz, Zfp663, Rps6kb1, Dennd4b, Pkd1l1, Agtrap,
Taf1a, Notum, Arih2, Efr3a, Arap1, Vcf2, Chd2, Vwa2, Pkn3, Fndc3a, Dnal1, Dgcr6, Zup1, Miga1, U2af1l4, Pde4dip, Hs3st6, Ccbe1, Nudt13, Zfp420, Pgk1, Zfp369, Tmt1a, Mboat1, Zfp710,
Kntc1, Slc19a2, Plpp7, Tigar, Stx7, Mzf1, Slc2a6, Zfp770, Copg1, Ropn1l, Hdac4, Rpf1, Cdh1, Mapkbp1, Edc4, Opn1sw, Dlk1, Ndufa10, Mrpl27, Npc1, Tdrd5, Wdr49, Zfp13, Rnf213, Vapb,
Lsm10, Shroom3, Alkbh4, Hars2, Ankrd17, Zfp696, Nod1, Derpc, Mif, Rab15, Phc2, Rsph14, Smg6, Tubd1, Sack1h, Urm1, Scnn1g, 2310022A10Rik, Arpp19, Zswim6, Pin4, Erlec1, Sh3bp1, Atg10, Rab3a,
Ppp3cb, Clu, Tgm2, Cited1, Smim5, Ppfibp2, Pbrm1, Actr3, Bscl2, Zfp457, Zbtb10, Atp6v0b, Zfp322a, Ankrd37, Fancl, Jmjd1c, Lrrk2, Cep131, Kpna3, Tnfrsf19, Paip2b, Pjvk, Zgrf1, Krt27, Acad12,
Dcbld2, Mad2l1bp, Nr6a1, Afg2a, Sash1, Zfp704, Nrxn2, Galr3, Ssbp2, Snrpg, Dnaja3, Nsrp1, Myo1e, Lmo7, Zfp362, Ufm1, Picalm, Yipf3, Rdh11, Ric8b, Rimbp2, Prr12, Muc1, Tmem121, Bbip1,
Mob3b, Fat1, Mrfap1, Slc4a4, Mettl23, Birc6, Frem1, Bicd1, Nrxn1, Dffb, Ccdc134, Samd4, Zfp40, Trap1, Nr1d1, Trip12, Cltb, Ncoa4, Msrb3, Otud5, Dxo, Grhl1, Sun2, Cpeb3, Map3k1,
Limk2, Crp, Gins2, Chek1, Dhx9, Pou3f2, Dyrk1b, Bicdl1, Prpf18, Nkiras2, Rab12, Tor1aip2, Vegfd, Acd, Morf4l1, Yae1d1, Susd1, Pomgnt1, Dnah9, Fhl4, Myrf, Foxp2, Mustn1, Sertad2, Abtb2,
Emc9, Anxa7, Esd, Zfp976, Ciao3, Agrn, Col8a1, Top6bl, Mpg, Pum2, E2f2, Foxo3, Rnf207, Usp40, Ttc24, Insig2, Sbno2, Wdr4, Mrpl18, Brix1, Fhad1, Sgms1, Alox12e, Rab4a, Nup153,
Pabpc4, Dync1li2, Ctdspl, Nt5c3, Dmac1, Gpr75, Intu, Pls3, E2f4, Ppwd1, Zc3h14, St8sia5, Ky, Tbc1d23, Trafd1, Ppp2r1b, Klc2, Dtwd1, Gon4l, Hsd17b4, Gps2, Dgcr2, Taf11, Tmem106c, Sstr1,
Pde4d, Atp4a, Taf3, Cdc14b, Gaa, Traf2, Vps28, Chid1, H3-3a, Ccdc93, Mterf3, Dcst1, Mmp17, Zfp777, Per3, Cblc, Srsf3, Insrr, Pycr1, Camk2n1, Tango6, Mapk8ip1, Nap1l4, Hmgcr, Mtcl2,
Prpf6, Dna2, Ighmbp2, Dpp6, Acot4, Leo1, Fbxw8, Ier5l, Opa1, Col15a1, Zxdc, Strada, Ddx25, 6820408C15Rik, Tpr, Camsap1, Atf7, Atp8b1, Ptk2b, Rhod, Ca5a, Mmd2, Thap1, Prkch, Slco2a1,
Alkbh3, Rpl24, Galns, Zfp639, Garin1a, Polr2j, Fry, Xpo6, Pak4, Abl2, Atpaf1, Chtf8, Fyttd1, Mxi1, Shcbp1, Sult1d1, Cdk18, Gcc1, Ccnb1, Ciz1, Lif, Coq2, Kalrn, Med17, Kcnma1,
Gusb, Zfp182, Kdm4d, Itgb3bp, Crem, Olfm3, Ppp1r12b, Cacna1g, Ankrd12, Abr, Rnasel, 1700069L16Rik, Wtap, Arel1, Hyou1, Psmb10, Tfe3, Ddx1, Rnf32, Ctsb, Dnajc19, Mbip, Gyg1, Lrrc40, Dynlrb1,
Tmem59l, Recql4, Polh, Raf1, Pkn2, Gdf5, Ankrd13d, Pdlim7, Tnnt1, Whr1, Pigg, Gpr68, Czib, Chp1, Cherp, Tmem248, Nol10, Arhgef4, Pced1b, Dmpk, Nrxn3, Zfp622, Rpl35a, Acadvl, Nell1,
Nfatc2, Ccl27a, Gpr160, Lig4, Ubqln2, Mafb, Impdh2, Epb41, Tsr1, Pknox2, Scn2a, Syt4, Lrrc57, Akr1c19, Mars2, Hes6, Pex14, Megf10, Zc3h13, Rad51b, Otud1, Slc23a4, Rasa2, Lamtor5, Pkd2l2,
Tspyl4, Pum1, Etv3, Cacnb4, Pcdhb14, Eef1a1, Srprb, Atp1b3, Dhx8, Ttc38, Myl4, Fam20b, Azin1, Ubp1, Prpf3, Pmm2, Mei1, Lancl2, Elavl4, Mtf1, Lin54, Cept1, Sapcd2, Gm17349, Mettl25,
Slc6a12, Lrwd1, Snapc4, Sell, Vwa5b2, Lss, Gnb1, Mtpn, Anxa5, Sos1, Klhl17, Smn1, Epha6, Tmem39a, Kif20b, Cln8, Frmd4a, Elmod2, Cntnap2, Ttc9c, Prpf40a, Brms1, Tbkbp1, Pdlim3, Msh3,
H2-T10, Hivep1, Gnas, Exd1, Dll1, Med13l, Ube2d3, Strip1, Ncoa2, Mast1, Bloc1s5, Spc25, Mtln, Ebna1bp2, Rassf2, Snu13, Pigh, Slc39a8, Zdhhc7, Cep164, Col1a1, Psmc1, Rab3b, Mybbp1a, Dcaf8,
Rmnd5a, Scg5, Myg1, Proc, Ube3d, Dctn1, Tpbg, Actrt3, Rnf34, Ubald1, Haus5, Gm28043, Dpm1, Elf1, Birc3, Srsf11, Skic8, Rab24, Lpl, Slc35f4, Sphkap, Rev1, Dnajb12, Wdr12, Shprh,
Tmem60, Rassf3, Shc1, Pde4c, Kcnj3, Flad1, Rcan3, Lsmem1, Gabrb3, Rorb, Mylk, Enpp5, Myo18a, Klf3, Ripor1, Nudt1, Nup37, Lrfn2, Grwd1, Rab22a, Zfp691, Hoxc10, Mtfmt, Chmp7, Bcl9,
Zfp37, Rab23, G6pdx, Bud31, Pcbp3, Glra2, Tmem216, Pbx4, Nop9, Micu3, Sbk2, Txn2, B4galnt1, Impact, Prkar2a, Trappc13, Frzb, Dlg2, Pik3r5, Eya2, Ccdc85a, Msh5, Bcar3, Pygo2, Bag2,
Vps52, Aanat, S100a6, Psmc5, Zfp36l2, Ppp4c, Ttll10, Nudt16l1, Ppih, Gpx3, Adam22, Gtpbp3, Sipa1, Lsm7, Paxip1, Ppp1r9b, Mcf2l, Nat10, Vps53, Gpr39, Parp3, Dagla, Wdr76, Hnrnpk, Smarca4,
Csnk2a2, B230217C12Rik, Clptm1l, Farp1, Ttc4, Arhgef6, St7l, Zdhhc4, Lars1, Mkln1, Airim, Dhx57, Prc1, Ero1a, Ndor1, Kif2a, Alg12, Actb, Usp25, Arfip2, Polg, Tmem128, Lrrc42, Ly6g6d, Rps20
